Organism: Homo sapiens
Source: Enrichr library TargetScan microRNA 2017
Set type: predicted targets of a microRNA
Resource: http://www.targetscan.org/

Genes (1334):
A1CF, ABCA1, ABCA13, ABCC5, ABCE1, ABHD17B, ABI3BP, ABL2, ABT1, ACACB, ACAT1, ACBD3, ACBD5, ACER3, ACOT13, ACOX1, ACSL4, ACTMAP, ACTN2, ACTR2, ACVR1C, ACVR2A, ACVR2B, ACYP2, ADAM18,
ADAMTS1, ADAMTS17, ADAT2, ADGRF3, ADGRL4, ADO, AFF1, AFF3, AGA, AGBL3, AGO1, AGPAT4, AHCTF1, AHCYL1, AIDA, AKAP10, AKAP11, AKAP6, ALDH18A1, ALDH1L2, ALDOB, ALG10B, ALG13, ALG9, ALKAL1,
AMER1, AMOTL1, ANGPT2, ANKH, ANKLE1, ANKRD28, ANKRD33B, ANKRD34B, ANO3, ANO6, ANTXR2, AP4S1, APCS, APOLD1, APOOL, AQP2, AQP4, ARGFX, ARHGEF12, ARHGEF6, ARHGEF7, ARK2N, ARL1, ARL14, ARL4C,
ARL5B, ARL6IP6, ARMCX3, ARRDC3, ARSJ, ARTN, ASB1, ASCC3, ASH2L, ASPH, ATF6, ATF7, ATG12, ATG16L1, ATG4C, ATP11C, ATP1B1, ATP6V1G1, ATP8B1, ATRNL1, ATRX, ATXN1L, ATXN3L, B3GNT2, B3GNT7,
B4GALT6, BAAT, BACE1, BACH2, BAG2, BAG5, BAK1, BBS10, BCAT1, BCL2L15, BCLAF1, BEND2, BEND4, BHLHE40, BLOC1S6, BLTP3A, BLZF1, BMAL1, BMPER, BMS1, BNC2, BORA, BPNT2, BPTF, BRCC3,
BRIP1, BRWD3, BTBD19, BTK, BTLA, C12orf76, C14orf119, C16orf54, C18orf54, C1orf115, C1orf21, C21orf91, C22orf23, C3orf70, C5orf63, C8orf33, C9, CA5B, CABLES1, CABP4, CACNB3, CACNB4, CACUL1, CACYBP, CADM2,
CALD1, CANX, CASP12, CASP3, CASP9, CAVIN1, CBL, CBLL1, CBX4, CBX5, CC2D1B, CC2D2B, CCDC121, CCDC181, CCDC40, CCDC6, CCDC73, CCPG1, CCR1, CCSAP, CCSER2, CD1D, CD59, CD69, CD93,
CDC42SE1, CDC73, CDCA5, CDH2, CDH23, CDH3, CDK12, CDK19, CDKL2, CDT1, CEACAM7, CECR2, CELF1, CELF2, CENPBD1P, CEP126, CEP170, CEP350, CEP41, CEP57L1, CEP85, CEP85L, CERK, CERS3, CERT1,
CFAP210, CFAP44, CFAP97, CFHR3, CHCHD4, CHD5, CHD7, CHRAC1, CHRFAM7A, CHRNA7, CHRNB1, CHRNB2, CHST11, CHURC1, CIRBP, CLEC12B, CLEC5A, CLK4, CLYBL, CMTR2, CNDP2, CNKSR2, CNOT6, CNR1, CNRIP1,
CNTD1, COCH, COG5, COL17A1, COL6A1, COL9A1, COQ10A, CORO2B, COTL1, COX11, COX7C, CPEB2, CPSF6, CR1, CRAMP1, CREBBP, CRK, CRKL, CS, CSNK1A1, CSNK1G1, CSNK1G3, CSRNP2, CTCFL, CTDSP2,
CTNNA1, CTNND2, CTSO, CTSV, CUL2, CUL4B, CWF19L2, CXorf38, CYB5B, CYBRD1, CYP7B1, CYRIA, CYSLTR2, DACH1, DACT1, DCAF10, DCAF17, DCAF4L1, DCAF8L1, DCAKD, DCDC2, DCLK3, DCN, DCP1A, DCTN5,
DCX, DDHD1, DDHD2, DDX5, DENND11, DENND1B, DENND5B, DEPDC1, DEPTOR, DERA, DESI1, DET1, DIPK2A, DIS3, DISC1, DLAT, DLG2, DNAH11, DNAJB9, DNAJC27, DNAJC5, DNAL1, DNASE2, DNER, DNM3,
DNTT, DPY19L4, DPYS, DROSHA, DTL, DTWD2, DTX3, DUSP16, DUSP18, DUSP6, DYNC1I1, EDA, EDA2R, EDEM3, EDN1, EEA1, EEF2K, EEIG2, EFCAB13, EFEMP1, EGF, EID1, EID2, EIF1, EIF4EBP2,
ELAVL1, ELF1, ELFN2, ELOC, ELOVL4, EMB, EML4, EML6, ENAH, ENDOD1, ENKUR, ENOX2, ENPP5, ENTPD1, ENTREP2, EPHA10, EPHA3, EPHA7, EPM2AIP1, ERBB4, EREG, ERLIN2, ERO1B, ERP44, ESM1,
ESR1, ETNK1, ETV1, EVI5, EXOC2, EXOC5, EXOG, EXPH5, EXTL2, EYA4, FAM151B, FAM167A, FAM219B, FAM76A, FAR1, FARP1, FAS, FASTKD2, FAT3, FBXO21, FBXO28, FBXO32, FBXO4, FBXO40, FBXW2,
FCHO2, FECH, FEV, FGD4, FGD6, FGL2, FIGNL2, FKTN, FLRT2, FLRT3, FMN2, FMNL3, FMO2, FNDC3B, FNDC7, FOXD4L4, FOXD4L5, FOXN2, FOXO3, FREM1, FREM2, FRMD4A, FRMPD4, FRS2, FRY,
FSHB, FSTL1, FUNDC2, FXR1, FYTTD1, FZD3, GABRA3, GABRA4, GABRB2, GABRG2, GAL3ST4, GALNT4, GANC, GAS7, GBP6, GCSAM, GDA, GDAP1, GDNF, GID4, GINS4, GJA3, GK5, GKN1, GLRA2,
GLYAT, GNA13, GNAI3, GNAZ, GNB4, GNL3L, GNPNAT1, GOLGA6C, GOLGA8A, GOLGA8B, GOLPH3, GORAB, GPM6A, GPR180, GPR26, GPR85, GPSM3, GPX8, GREB1, GRIA3, GRIA4, GRIP1, GRK3, GSG1L, GSPT1,
GSTM3, GTPBP10, GTPBP8, GUCY1A1, GUF1, GXYLT1, H3-3B, H3-5, HAPLN4, HAUS6, HDAC2, HELZ, HES7, HHIP, HIRA, HLA-DOA, HLA-F, HLF, HMGN3, HNMT, HNRNPH3, HNRNPU, HOMER1, HOXA3, HOXC8,
HOXD1, HS6ST1, HSD3B1, HSPA12A, HSPBAP1, HTR1F, HUNK, HYCC2, ID1, IDNK, IDO1, IDS, IFT57, IFT70A, IGF1R, IGFBP3, IKZF2, IL1RAP, IL36B, IL6ST, IL7, IMPA1, INSM2, INTS14, ISL1,
ISOC1, ITCH, ITGB8, ITPKB, JAK1, JAKMIP3, JAM3, JCAD, JMJD6, KBTBD11, KBTBD4, KCMF1, KCNA1, KCNH8, KCNK5, KCNMA1, KCNQ5, KCNV1, KCTD12, KCTD13, KCTD16, KDELR2, KDELR3, KDM1A, KDM4E,
KDM7A, KIAA0753, KIAA1549, KIF14, KIF1C, KIF3A, KIF5C, KIFAP3, KLB, KLF11, KLF17, KLF9, KLHDC8B, KLHL12, KLHL14, KLHL15, KLHL27, KLHL28, KLHL32, KLHL4, KLHL5, KLHL8, KLK7, KLLN, KLRG1,
KMO, KMT5B, KNSTRN, KPNA6, KRIT1, KRT10-AS1, KRT74, KRT9, KRTAP13-2, KRTAP24-1, KTI12, LACC1, LAMA4, LAMB4, LAMP2, LAMTOR3, LARP4, LATS1, LAX1, LCE1C, LCOR, LCORL, LDAH, LGALS8, LGR4,
LILRB2, LIMA1, LIN28B, LIN54, LIN7C, LINC00598, LINC02693, LINC02872, LINC03042, LINGO2, LIPT2, LIX1, LMBRD2, LMLN, LMNTD1, LMO7, LMOD1, LNPK, LNX1, LPAR5, LPGAT1, LPL, LPP, LRIT3, LRP12,
LRRC15, LRRC46, LRRC55, LRRC58, LSM12, LUM, LYPD3, LYRM7, MAGOHB, MAGT1, MALT1, MAMDC2, MAN1A2, MAN2A2, MAN2B2, MAP10, MAP1B, MAP2, MAP3K2, MAP7D2, MAPDA, MARCHF5, MASTL, MATN1, MBD1,
MBD2, MBNL3, MCC, MCEMP1, MCMDC2, MCTS1, MCU, MDM2, MED23, MEGF9, METTL21A, METTL8, MEX3A, MEX3C, MFAP5, MFSD11, MFSD8, MGST3, MIB1, MICAL3, MID2, MINAR1, MIPOL1, MKLN1, MLLT3,
MMAA, MME, MMP13, MMP16, MMP8, MOB3A, MOG, MON2, MORN5, MOSMO, MOSPD2, MPHOSPH8, MPL, MPRIP, MRPS31, MRRF, MRTFB, MS4A4A, MS4A6A, MSMO1, MSN, MSRB3, MTDH, MTF2, MTMR1,
MTR, MTRNR2L3, MXD1, MXRA7, MYH11, MYLK3, MYNN, MYPN, MYSM1, MYT1L, N4BP3, NACC2, NALF1, NAMPT, NANOS1, NAPEPLD, NAV1, NCAPG, NCF2, NCMAP, NCOR1, NDUFS1, NEDD4, NEFL, NEGR1,
NETO1, NETO2, NEUROD4, NEUROG3, NEXMIF, NEXN, NFATC3, NFIB, NFXL1, NHS, NIN, NIPSNAP1, NKTR, NLK, NOD1, NPC1, NPNT, NPR3, NPRL2, NR2C1, NR3C1, NR4A3, NRG4, NRIP1, NRP1,
NSD1, NSF, NSL1, NT5DC3, NTRK2, NTRK3, NUDT10, NUDT7, NUFIP1, NUFIP2, NUP133, NUP188, NUP58, NUS1, NWD2, NXPE3, ODF2, OGN, OLFML2A, ONECUT2, OPCML, OPHN1, OPRM1, OR12D3, ORC4,
OSBP, OSBPL11, OSGIN2, OSM, OXR1, PABIR3, PACC1, PAFAH1B2, PAG1, PAIP1, PAK5, PAMR1, PAPPA2, PAQR8, PARD6B, PARM1, PARP16, PARP9, PATJ, PAX6, PAX9, PBRM1, PBX1, PCDH17, PCDH18,
PCDH9, PCDHB9, PCGF5, PCGF6, PCK1, PCSK5, PCSK6, PCYT1B, PDCD1LG2, PDCD6IP, PDCL, PDE3B, PDGFD, PDK3, PDS5A, PEA15, PEX2, PF4, PF4V1, PGRMC2, PHAX, PHC3, PHF23, PHKB, PI4K2A,
PIGA, PIGR, PIGX, PIN4, PITPNB, PKIA, PLA2G4C, PLB1, PLCB4, PLD1, PLEKHA2, PLEKHA8, PLEKHM3, PLEKHS1, PLIN4, PLSCR2, PLSCR4, PLXDC1, PLXNA1, PLXNA4, PM20D1, PM20D2, PMAIP1, PML, PMP2,
PMPCB, PNP, POC1B-GALNT4, POGLUT1, POLI, POP1, POU2F1, PPARA, PPBP, PPM1A, PPM1B, PPP1R12B, PPP2R1B, PPP2R2A, PPP2R3A, PPP3CA, PPTC7, PRICKLE2, PRKAB2, PRKACB, PRKAR2B, PRKCA, PRKCI, PROSER3, PRP4K,
PRR23A, PSG1, PSG4, PSG7, PSG8, PTAR1, PTBP2, PTCHD4, PTEN, PTGER3, PTGER4, PTPN18, PTPN2, PTPN22, PTPN3, PTPRG, PTPRT, PTTG1IP, PTX3, PUM2, PURA, PUS7, PVR, QDPR, QKI,
QSER1, RAB10, RAB11FIP5, RAB13, RAB18, RAB27B, RAB34, RAB3B, RAB3IL1, RAB4A, RAD23B, RAD51, RAD51B, RAG1, RANBP10, RASAL2, RASGRP3, RBBP4, RBBP9, RBFOX2, RBM24, RBM41, RBMS1, RBMX2, RBPMS,
RC3H1, RCC1, RCCD1, RCN1, RDH11, RECQL, REEP3, RET, RFXAP, RGCC, RGL3, RHBG, RIC1, RIC3, RICTOR, RIMBP2, RIMKLB, RIMS1, RIMS3, RIOK2, RIPK1, RIT1, RMP64, RNASE4, RNF103,
RNF112, RNF146, RNF216, RNGTT, ROCK1, RORB, RPL28, RPP30, RPRD1A, RPS6KL1, RRP15, RSL1D1, RTKN2, RTL10, RTL6, RTN2, RUFY3, RUNX2, S100A7A, S1PR3, SAMD12, SAPCD2, SATB2, SCAF11, SCAI,
SCARA5, SCARF1, SDHC, SEC62, SEC63, SENP6, SENP7, SEPTIN11, SEPTIN3, SEPTIN7, SERBP1, SERP1, SERPIND1, SESTD1, SFRP5, SGCD, SGPP1, SH2D1B, SHANK2, SHISA7, SHISAL1, SHOX, SHROOM4, SIKE1, SKP1,
SLA, SLAIN2, SLC11A2, SLC12A7, SLC16A14, SLC1A2, SLC1A7, SLC24A1, SLC25A13, SLC25A34, SLC25A53, SLC26A5, SLC2A2, SLC30A8, SLC36A1, SLC38A12, SLC38A9, SLC40A1, SLC49A4, SLC4A4, SLC5A8, SLC6A4, SLC71A2, SLC7A1, SLC7A14,
SLC7A6, SLITRK4, SMAD2, SMAD4, SMAD5, SMAGP, SMC6, SMCHD1, SMG1, SMIM43, SNED1, SOCS4, SORD, SORT1, SOS1, SOX17, SOX21, SOX5, SP6, SPAG1, SPAST, SPATA13, SPATA6, SPCS3, SPDEF,
SPEF2, SPIRE1, SPTBN1, SPTLC3, SRGAP1, SRGAP2, SRGAP3, SRSF10, SRSF5, SRSF7, SRSF8, SSR1, ST13, ST3GAL1, ST8SIA1, STAC3, STAP1, STAU2, STK38L, STK4, STN1, STOM, STON1, STS, STX11,
STX2, STX3, STX7, STXBP4, STXBP5, STXBP5L, SULT4A1, SUPT3H, SUPT7L, SYAP1, SYF2, SYNC, SYNRG, SYT1, SYT13, SYT14, SYT15, SYTL4, TACO1, TAF7L, TAFA1, TAPBP, TAPBPL, TARBP2, TASL,
TASOR, TAT, TBC1D12, TBL1XR1, TBXT, TCAIM, TCTN3, TDP2, TDRKH, TEAD3, TENT4A, TEP1, TESMIN, TET1, TEX261, TFAP2A, TFDP2, TFPI, TFRC, TGFBR2, TGOLN2, THAP5, THEM6, THRB, THUMPD3,
TIMM8A, TLCD3A, TLE4, TLK1, TLL1, TLR6, TLR7, TMBIM6, TMCC1, TMEM132D, TMEM151B, TMEM167A, TMEM215, TMEM242, TMEM245, TMEM25, TMEM26, TMEM33, TMEM38B, TMEM87B, TMPO, TMPRSS4, TMT1B, TMTC1, TMX3,
TNFAIP1, TNFSF4, TNIK, TNPO1, TNPO2, TNRC6B, TOMM70, TP63, TPBG, TPD52, TPK1, TPM3, TPPP, TRAF5, TRAF6, TRAK1, TRAK2, TRAT1, TRDMT1, TRIM13, TRIM14, TRIM2, TRIM24, TRIM27, TRIM33,
TRIM66, TRIM73, TRIM74, TRIM9, TRIQK, TRMT9B, TRPS1, TSEN34, TSHR, TSLIG3A, TSNAX, TSPAN14, TSPAN17, TSPOAP1, TSPYL1, TTLL7, TUBB6, TVP23A, TXLNG, TXLNGY, TXNDC16, TYW1, TYW1B, UACA, UBAP2,
UBE2G2, UBE2K, UBE2Q1, UBE2V2, UBIAD1, UBR3, UBXN2B, UFSP2, UHMK1, UHRF2, UNC13A, UNC13D, UNC5D, UPK1A, UPRT, UQCRB, USB1, USF3, USP13, USP14, USP25, USP28, USP31, USP37, USP42,
USP43, USP44, USP53, UTP23, UVSSA, VAMP2, VANGL1, VASH1, VBP1, VCL, VEZF1, VGLL3, VN1R1, VOPP1, VPS37A, VRK2, VTA1, VWA5B1, WASHC2A, WASHC2C, WASHC4, WBP4, WDFY3, WDHD1, WDR33,
WDR35, WDR41, WDR5B, WDTC1, WNK1, WNK3, WT1, WWP1, WWTR1, XIAP, XPC, XPO4, XPR1, YAF2, YEATS2, YME1L1, YOD1, YWHAB, ZBED4, ZBTB11, ZBTB33, ZBTB41, ZBTB6, ZC3H6, ZC3HAV1,
ZCCHC14, ZDHHC15, ZDHHC17, ZDHHC21, ZDHHC23, ZFP3, ZFP62, ZFP90, ZFYVE21, ZFYVE26, ZNF10, ZNF100, ZNF106, ZNF117, ZNF12, ZNF138, ZNF195, ZNF197, ZNF212, ZNF217, ZNF230, ZNF248, ZNF25, ZNF254, ZNF257,
ZNF264, ZNF267, ZNF268, ZNF28, ZNF300, ZNF322, ZNF324B, ZNF346, ZNF365, ZNF37A, ZNF385B, ZNF420, ZNF430, ZNF431, ZNF441, ZNF468, ZNF483, ZNF485, ZNF501, ZNF506, ZNF510, ZNF514, ZNF518B, ZNF544, ZNF557,
ZNF606, ZNF614, ZNF620, ZNF623, ZNF626, ZNF676, ZNF677, ZNF678, ZNF680, ZNF681, ZNF696, ZNF708, ZNF709, ZNF714, ZNF716, ZNF718, ZNF721, ZNF737, ZNF765, ZNF766, ZNF780A, ZNF785, ZNF81, ZNF814, ZNF816-ZNF321P,
ZNF829, ZNF839, ZNF84, ZNF879, ZNF90, ZNF91, ZNHIT6, ZPLD1, ZSCAN30

Gene set: hsa-miR-325
